# Acute Necrotizing Encephalopathy

Organism: Homo sapiens
Source: Harmonizome dataset DisGeNET Gene-Disease Associations
Set type: disease
Association: gene-disease associations curated from genetic association studies
Measurement: genetic association by data aggregation from genome-wide association and other genetic association studies

Genes (8):
CPT2 CSF2 HLA-DQB1 IL6 IL6R LAMC2 NDUFS4 RANBP2

Link: https://www.disgenet.org/browser/0/1/0/C1855020
